Gene list: Generalized joint laxity
Species: Homo sapiens
Database: Enrichr library DisGeNET
Set type: genes associated with a disease
Resource: https://www.disgenet.org

Genes (12):
- COMP (cartilage oligomeric matrix protein)
- SERPINH1 (serpin family H member 1)
- KDM6A (lysine demethylase 6A)
- ATP6V1A (ATPase H+ transporting V1 subunit A)
- ATP6V0A2 (ATPase H+ transporting V0 subunit a2)
- MCTP2 (multiple C2 and transmembrane domain containing 2)
- CHST14 (carbohydrate sulfotransferase 14)
- PLOD1 (procollagen-lysine,2-oxoglutarate 5-dioxygenase 1)
- ATP6V1E1 (ATPase H+ transporting V1 subunit E1)
- COL2A1 (collagen type II alpha 1 chain)
- VPS13B (vacuolar protein sorting 13 homolog B)
- FGFR3 (fibroblast growth factor receptor 3)
